# negative regulation of myoblast differentiation

Organism: Rattus norvegicus
Source: Gene Ontology annotations
Aspect: biological process
Evidence codes: IEA electronic annotation; ISO sequence orthology; ISS sequence or structural similarity

Any process that stops, prevents, or reduces the frequency, rate or extent of myoblast differentiation. A myoblast is a mononucleate cell type that, by fusion with other myoblasts, gives rise to the myotubes that eventually develop into skeletal muscle fibers.

Genes annotated directly (7):
- Ddit3 (DNA-damage inducible transcript 3): involved in, ISS; ISO
- Dll1 (delta like canonical Notch ligand 1): involved in, ISS; ISO
- Sox8 (SRY-box transcription factor 8): acts upstream of or within, ISO | involved in, ISS
- Sox9 (SRY-box transcription factor 9): acts upstream of or within, ISO | involved in, ISS
- Sra1 (steroid receptor RNA activator 1): involved in, ISS; ISO
- Tbx3 (T-box transcription factor 3): involved in, ISS; IEA; ISO
- Tgfb1 (transforming growth factor, beta 1): involved in, ISS; IEA; ISO

Genes annotated directly: involved in, IEA; ISO (4):
Notch1, Sostdc1, Ankrd2, Mstn

Genes annotated directly: acts upstream of or within, ISO (14):
- Tnf (tumor necrosis factor)
- Bmp4 (bone morphogenetic protein 4)
- Cxcl14 (C-X-C motif chemokine ligand 14)
- Il36g (interleukin 36, gamma)
- Nmrk2 (nicotinamide riboside kinase 2)
- Csrp3 (cysteine and glycine rich protein 3)
- Mbnl3 (muscleblind-like splicing regulator 3)
- Il18 (interleukin 18)
- Gdf3 (growth differentiation factor 3)
- Mkx (mohawk homeobox)
- Ccl9 (C-C motif chemokine ligand 9)
- Ccl17 (C-C motif chemokine ligand 17)
- Cmtm5 (CKLF-like MARVEL transmembrane domain containing 5)
- Cxcl10 (C-X-C motif chemokine ligand 10)

Genes annotated directly: involved in, ISO (6):
Eid2b Id3 Ppard Sox4 Tmem182 Zfhx3

Further genes annotated to more specific terms (1):
- Prickle1 (prickle planar cell polarity protein 1)

Identifier: GO:0045662
Synonyms: down regulation of myoblast differentiation; down-regulation of myoblast differentiation; downregulation of myoblast differentiation
Parent terms: is a negative regulation of cell differentiation; is a regulation of myoblast differentiation
Regulates: negatively regulates myoblast differentiation
Child terms with annotated genes: negative regulation of cardiac muscle cell myoblast differentiation (1)
